phenotypes
Homo sapiens, Harmonizome dataset GeneRIF Biological Term Annotations

Set type: biological term
Association: gene-biological term associations from literature-supported statements describing functions of genes
Measurement: association by literature curation

Genes (957):
NLRP3, VHL, DUX4L1, RP2, PRPH2, PHACTR3, MAGED1, IGF2BP2, DBH, IL23R, CHD1L, YARS2, ADRA2B, FUS, KDR, SLC6A3, LIPA, SMN1, TERT, CCR2, PAFAH1B1, DUSP26, GABRA2, COL7A1, PAX3,
PHF21A, TNNI3K, COMMD1, ATP13A2, KIAA0319, SLC20A2, ATF3, CD44, GCKR, MST1, NOX4, MCM7, CAV3, LAMA2, GHR, KIF5A, SAA1, RAD51B, RAG1, F11R, IDUA, FBN1, ABCA3, TJP1, SLC2A2,
CHI3L1, MX1, NACC1, DBT, TOR1A, IRF6, CDKN2A, MCPH1, CLDN6, KIT, GNRHR, SRD5A2, KCTD13, KLK3, MIR522, NDUFS2, CCL5, FABP3, CYP2C19, ENAM, MTMR2, CPT2, NR1H2, LRRFIP1, APOBR,
AURKB, GPR85, MIR204, IL20, AURKA, NFKB2, GBE1, GJB2, OLR1, HMGA2, FGA, RPGR, HSD17B6, FLT4, PLK1, CHCHD10, KCNA1, SLC2A5, PLXNB1, DGKE, UMOD, PEX11B, CSTB, PHOX2B, SIRT1,
RHD, BRMS1, MECOM, TNFRSF13B, RHOA, MIR21, AGTR2, CD82, IL1B, DPP4, DKC1, PPARD, ATRNL1, LORICRIN, FKRP, PIP5K1C, YAP1, UCP2, LEP, TRA2B, LMNA, F13A1, SNAI2, KMT2A, S100B,
OCRL, CFH, ABCA12, EMD, BCL11B, FCRL3, FLI1, BCL2, SRD5A1, TMSB4X, ELAVL1, EYA4, TEX28, GSDMA, TUBA1A, SERAC1, MET, MBD1, OPN1MW, SHANK3, USF1, GLI2, FOXC1, SLC2A9, F5,
LMX1B, DNM2, ADSL, DRD3, CHIA, AUTS2, GBA1, PIK3CG, FUT2, ANGPTL4, KCNJ6, ACTR3, PTPN1, CCNE1, FIS1, PITX3, CHRNB3, BCKDHB, POSTN, AGR2, MSTN, MIR106B, KLK1, SIRT2, ACD,
LYPLAL1, CHM, TPO, ROCK1, FLNA, ABO, BCOR, ABCC6, CNR1, OLA1, YY1, POLG, SRC, DYSF, TXNDC2, C9orf72, KCNJ11, LINGO1, NEU3, GNB2, IGF1R, CCR3, BECN1, BCHE, YWHAZ,
USP22, NSD1, APC, HP, EPAS1, MC4R, DSG1, FOXP3, BGN, ALOX15, FOXO1, COMP, HPGDS, TRPM3, L1CAM, HNF4A, CAMK2G, GNB1, BSND, ICAM1, PROC, APOC1, NFIA, COL11A1, APOA1,
TGFBR3, TNF, RETN, C3, BOLL, BDKRB2, TNFRSF11B, PDGFRB, FHIT, IRS1, BSCL2, ELANE, PPP1CC, EGR1, MFN2, TBC1D24, NFIX, GCH1, ID2, SLC4A4, FMR1, PLOD2, TK2, THAP1, DAG1,
ATXN2, IL15, COL11A2, PRKCI, KLHL41, TPH2, AR, MRS2, CYP11B2, TGFBR2, SNAP25, IL24, NOTCH1, RYR1, SYN1, TBX21, FAAH, SEC23A, CKMT1A, PROX1, COL4A1, LOC643387, MIR205, PIN1, PEX7,
TWIST1, OTX2, FCGR3A, IL22, PDE4B, HLA-DQA1, TMPRSS6, IFNG, SERPINC1, CST3, PRX, CCND1, MDGA2, CDK2AP1, SP110, CXCR4, DISC1, CCL2, ATN1, HPRT1, ACVR1, VDR, ADIPOR2, KRT14, CREBBP,
ZNF804A, MYOC, CFTR, CIDEA, MIR200A, LPL, CHST6, HNF1A, COL1A1, DCX, PGR, SHOX, MFRP, COPS5, GSTM1, CADPS2, CDKN1A, HSP90AA1, B3GNT3, PHLPP2, TBCB, SACK1H, PCDH19, STK11, PDGFRA,
PRODH, NMNAT1, CYBA, LRP1B, SLURP1, PER2, ADAM9, NR1H3, MC1R, CA9, KCNC3, FCGR2A, CRYGB, KHK, NF1, HTT, CIITA, FRZB, GATA4, FIG4, TNFRSF1A, CACNA1A, BDNF, PTGDR, MAPT,
SCN9A, YWHAG, PDHA1, MUSK, SMARCAL1, DYNLT2, AMACR, PAPSS2, CAPN3, HTRA1, CHRNA4, CYP2E1, LEPR, DRD2, PINK1, RORA, COL5A1, CSPP1, PCM1, ADA2, IL33R, HCK, NLRP1, GNAO1, IL6R,
THRB, SMC1A, PROM1, MST1R, HSF4, PAX9, HSPA5, SLC30A8, ADRB2, ANKK1, FGFR1, ITGA3, AKT2, LIPG, TP53, AVPR1A, EMX2, EPX, TARDBP, APOB, GJA5, SLC26A4, POMGNT1, WDR19, IL2RA,
FOXP1, TFAP2B, RHOC, NQO1, LIN7B, MIR31, APOBEC3B, CCDC39, LHB, SLC6A4, RUNX1, ITSN1, LRP4, WT1, ATP1A3, LAMB2, PTEN, KLHL7, AMBP, TFRC, CTSA, SOX10, MUC5AC, CRP, CYP11A1,
AMH, NRP2, IL13, DRD4, NOS2, INS, EPHA4, NOX1, LOXHD1, SH2B1, CYP3A4, TLR4, NPAS2, IRF1, WNT7A, LIPC, PLIN1, SLC2A3, IKZF2, CDH1, SGCE, TSPAN9, ADIPOQ, VCP, THRA,
MIR26B, COL6A3, SLC17A5, TLR2, CYP1B1, CD24, NFKB1, DFNY1, CHRNA7, KCNE1, HEY2, GRN, DTNBP1, DAOA-AS1, AKT1, EGF, CYP3A5, TSPAN12, ID1, TIMELESS, SLC18A2, BBS4, PDC, HTR1B, FGF8,
DSPP, PON1, ACE, GJA1, IL4R, BCAR3, PYY, TSC2, MECP2, SOD1, TAS2R38, DNAAF4, NRXN3, LRRK2, TGFB1, FASLG, TRAPPC4, ILK, ENPP1, GJA8, SNCA, CASK, LIM2, CEP290, BMAL1,
RTN4R, TUBB2A, ERCC5, NCOA3, ADH4, NUMA1, CD4, PPARGC1A, PLIN4, CACNA2D3, RTEL1, MMADHC, SLC11A1, GALNS, EDARADD, GCM1, B4GALT3, MIR29A, ROR1, UCP3, JAG1, GATA6, MKS1, ATP7A, ETS1,
CHMP2B, GJB4, SLC7A5, HNF1B, SLC2A1, IL10, PMP22, CD274, APOA5, CLCN5, SNAI1, TBX1, HSD11B1, ARPC2, PRSS56, IL18, BCAS3, TBXA2R, ITGB3, APLNR, HLA-DQB1, BCDIN3D, HBEGF, F2, BMPR1A,
CDCP1, DAZL, LGI1, RGS6, TGFBR1, DUOX2, MIR29C, SP7, SPG7, GRIN2A, ATP2C1, EPM2A, WDR62, MSH2, MIR497, SMAD3, TGM1, CXCL8, ACSM3, CRB1, MYO7A, SALL4, ANO5, PRRT2, NPPA,
TGFBI, AGTR1, GATA1, DEL15Q13.3, B9D1, MDM2, EPHX1, CLCNKB, STAT1, SCN2A, PRNP, IGF1, SMAD4, TIAM1, SLCO1B1, GNRH1, RARRES2, F2RL1, HOXB5, CLCN1, CLPTM1L, DIAPH1, IL6, IL1RN, AQP3,
CYLD, SLC6A2, EDN1, AQP9, NFE2, CEBPD, COL2A1, PCSK9, RAG2, SOX3, TP53INP1, BCL2L1, ACTN3, APOE, NFATC1, SERPINA1, DAOA, SPP1, SPRED1, NOS1, NODAL, DLX3, NUAK1, GC, OPN1LW,
NEFL, CHAT, PGM3, PTPN11, SRD5A3, CREB1, ABCG1, SDHD, STAT3, ABCG2, CTSC, MSX1, SLC22A12, RASSF3, KPNA1, MIR145, HGF, QPCTL, KDM6B, MGAT5, OPTN, RASA1, MPZ, CD40, TRB,
ERCC2, GPSM2, PRKN, CES1, KCNJ2, TRPV4, PTGS2, NPC1, COL8A1, TG, CDH23, KRT18, RHOD, TERC, TFAP2A, DRD1, HIF1A, NIPA2, PPARG, SLC19A2, RP1L1, HLA-DRB1, NF2, ERBB2, SMC5,
MAP2K1, ARMS2, LETM1, NOS3, NOS1AP, MIR16-1, PLA2G7, SMURF1, NPY2R, HFE, CTNNB1, FOLH1, MITF, BRAF, PAX6, MLH1, ASPN, NRAS, OPA1, TIMP1, JAK2, HTR3B, KRAS, MBL2, ABCC8,
KRT16, NR2E3, CACNA1F, COX18, BCL6, IL33, GLB1, NR5A1, INA, KCNJ5, ERVW-1, NR0B1, MYH7, DPYD, CACNA1C, ATP8B1, FLG, TIPIN, PI4K2A, RELN, FDFT1, SNCG, MLLT3, CETP, CAPN10,
RTL1, CNR2, RCAN1, OPRM1, ABCA4, ITGB1, ACTB, COMT, CX3CR1, NRG1, VSNL1, FKTN, IL15RA, RECQL4, PROS1, NAT2, PDPK1, GPBAR1, NDP, GPT, SNRPN, RBFOX1, TMEM18, NOTCH2, FCGR2B,
A4GALT, INSIG2, ADRA1A, MIR206, ELN, RYR2, NELFA, SHH, MBD5, RHO, SH3TC2, ESR1, ASPM, SLC12A1, CYSLTR1, CXCL1, CDX2, TNFSF10, ABCB1, RGS2, MARK2, PSEN1, GRHL3, CDH3, SIX1,
LIN28B, AHI1, IGF2, MIR335, HTR3A, ALOX12, G6PD, PTK2, EDA, GSTT1, GSK3B, TPM2, LPAR6, RNF213, GSDMB, PEX1, H19, KCNS1, GATA3, BMP2, GGCX, MYH2, SOX2, CCN4, ZMPSTE24,
GHRL, IFIH1, ALDH1A1, PON2, IDE, TGFB2, MS4A1, ABCB4, PLK4, CRHBP, FTO, RHOB, SPG11, CRKL, MYCT1, KCNT1, WRN, DMD, MYH1, AGT, MTA1, HTR1A, GRK4, FERMT1, TRPM5,
MIR139, GLRA1, PLCB1, TSC1, PTPRZ1, PLA2G4A, AVPR2, IL16, CDKN1B, IL36RN, DSP, WDR35, APOH, IGFBP7, DCLK1, ECEL1, SIRT6, ANGPTL6, SIM2, RB1, TRAP1, NEXMIF, HJURP, CHRNA5, MTHFR,
CALR, LRP5, TNFRSF1B, ATP7B, COL4A5, SCN1B, SLBP, TMPO, CDKN2C, GJB3, RET, LPIN1, SLC40A1, HOXD10, SCRIB, ST8SIA1, IKBKG, BEST1, PKLR, GNAS, BRCA1, BIRC5, PLA2G6, SMC6, DCDC2,
ARID1A, RUNX2, SCN8A, EGFR, CD22, CRYAB, RS1, NOD2, HRAS, PXN, PON3, DEL15Q11.2, GATA2, SCN5A, FBN2, ROBO1, EP300, MPL, ABCA1, INPPL1, GLI3, LCN2, ITIH5, CCDC40, ABCB11,
FMR1-AS1, IFNAR1, BCKDHA, POMT2, MIR10B, APLN, CHRNB2, ABCC11, ATM, CHRNA6, TMEM67, KRT6A, SCN1A, ABCB6, CRYBB2, CYP2D6, TSLP, SYP, CYP2C9, NHEJ1, KCNH2, NIPBL, GABRG2, HBA1, CCN2,
KRT5, ORM1, ACP1, BCAR1, CHIT1, CADM1, TGM2, CRPPA, ARX, PPT1, HESX1, MYBPC3, ADAMTS13, GATA5, CYP19A1, OXTR, KRT8, DKK1, MYC, ARSL, TPT1, LRIG1, CP, SCD, ACE2,
VEGFA, RBBP7, GLYAT, IL17A, PEBP1, CCR5, PIK3CA
